Gene set: PLAC
Species: Homo sapiens
Database: Enrichr library Pfam InterPro Domains
Set type: genes whose proteins contain a domain or belong to a family
Resource: ftp://ftp.ebi.ac.uk/pub/databases/interpro/

Genes (12):
IPR010909 PCSK5 ADAMTSL3 ADAMTSL4 ADAMTS10 ADAMTSL2 PAPLN THSD4 PCSK6 ADAMTS18 ADAMTS17 ADAMTS19
